GO term: cell body fiber
Species: Gallus gallus
Database: Gene Ontology annotations
Description: A neuron projection that is found in unipolar neurons and corresponds to the region between the cell body and the point at which the single projection branches.
Identifier: GO:0070852
Synonyms: cell body fibre
Parent terms: is a neuron projection
Aspect: cellular component
Evidence codes: IDA direct assay

Genes annotated directly (3):
- CRABP1 (cellular retinoic acid binding protein 1): located in, IDA (part of nerve fiber layer of retina) PMID:17706616
- NRP1 (neuropilin 1): located in, IDA (part of inner plexiform layer of retina; part of inner nuclear layer of retina; part of neuron projection bundle connecting eye with brain; part of future brain; part of pecten oculi) PMID:7601310
- ADCYAP1 (adenylate cyclase activating polypeptide 1): located in, IDA (part of foregut; part of mesenchyme; part of dorsal horn of spinal cord; part of lateral funiculus of spinal cord; part of vagus nerve) PMID:11090925
